Disease: congenital hypomyelinating neuropathy 1
Species: Caenorhabditis elegans
Database: Alliance of Genome Resources disease annotations
Description: A congenital hypomyelinating neuropathy that has material basis in homozygous or heterozygous mutation in the EGR2 gene on chromosome 10q21.
Identifier: DOID:0110195
Synonyms: Charcot-Marie-Tooth disease, demyelinating, type 4E; Charcot-Marie-Tooth disease type 4E; Charcot-Marie-Tooth Neuropathy, Type 4e; CHN1; CMT4E; Hypomyelination, severe congenital
Parent terms: is a Charcot-Marie-Tooth disease type 4; is a autosomal dominant disease; is a autosomal recessive disease; is a congenital hypomyelinating neuropathy
Evidence codes: IEA electronic annotation

Associated genes (1):
- egrh-2 (C2H2-type domain-containing protein): implicated via orthology, IEA based on Egr2 (Mmu)
